Transcription factor: TFAP2D (transcription factor AP-2 delta)
Species: Homo sapiens
Database: ChEA3 tissue library, fibroblast
Content: genes co-expressed with the factor in samples of this tissue

Co-expressed genes (300):
RP11-556G22.1, SIGLEC20P, RP11-744J10.2, ACNATP, RP11-154D9.1, VN1R38P, RP4-666O22.3, RPS27AP14, RP11-407P15.2, IGLV1-62, RP11-629O1.3, AC006499.5, AC096553.5, AC144838.2, LL22NC03-30E12.13, OR5M10, BOD1P2, TAS2R38, RPL7P40, RP11-51L5.4, IGKV1D-42, RP11-432M8.7, IGHVII-46-1, FGF16, TRBV6-9,
RPS14P7, PRM2, RP11-215H18.5, STARP1, SALL4P5, AL031601.5, RP11-505O17.1, RBM17P2, OR10U1P, DEFA9P, RP11-769N21.2, LL22NC03-22A12.12, NOS2P2, SMIM23, RP11-294C11.8, RP1-85D24.2, ENPP7P13, LCN1P1, OR4H6P, GJA10, SLC22A6, AC245015.1, CNTNAP3P2, CASKP1, ENPP7P9,
OR6T1, GPR143YP, RP11-109E12.4, GHRHR, SCN3A, CNTNAP3B, IGKV1-13, RP4-801G22.3, RP11-103C3.2, OR5BE1P, SNRPCP18, FAM166AP4, MTCYBP11, TPPP2, ABCA6, RP11-19N8.3, IBSP, RP11-1217F2.19, RP11-46P12.1, CACNA2D1, TSPAN8, RP11-545G3.2, RP11-1396O13.22, PTGIS, SFRP4,
RP11-216P16.7, VCAN, CH17-296N19.1, PLCL1, FOXO1B, BNIP3P6, CTB-55P19.1, RP11-9M16.3, PDZRN4, SMPD4P2, HOXC12, MMP13, GS1-69O6.1, RP4-551E13.2, MRPL57P6, EIF4EP4, NBPF5P, IGLV2-11, VN2R17P, RP13-347D8.1, CH17-224D4.2, LYZL6, ABCA8, RP11-338C15.2, IGHV1-12,
COL4A3, RBM17P1, REPS2, CH17-224D4.1, CXXC4, AP001187.11, TRAV39, GARIN6, YES1P1, IGKV3-7, MAG, ZNF705CP, SYNPO, HSPA7, COL4A4, RP11-374M1.9, HMCN1, CTD-3187F8.7, AC006445.1, CT47A7, GATA5, ALDH1A2, BMP8B, NMNAT1P4, NANOGP7,
SLC14A1, KRT2, AC010184.1, IGHV4-39, PCDH7, BARX1, GSG1L, CYP4Z2P, TMC3, RP11-40B20.1, IGLV8-61, PIP5K1P1, CSF2RB, IGHV1-69-2, OR10AC1, TENM4, KRTAP5-8, AQP2, RORB, BMP6, SVIL, ADGRL4, GRAMD4P4, RP11-645C24.4, YBX1P7,
MYRF, KRT43P, BUD13P1, BHLHE41, HHIP, COL14A1, TRAV8-2, UBE2U, RP11-1114A5.6, PNMA2, TLR4, IGHV3-66, POU3F3, TMEM238L, ZIC5, OR51B5, XXBAC-BPG181M17.5, ASPN, ABCA9, SAPCD2P1, AC000077.2, SLC6A4, EPDR1, IGKV1-12, PDE10A,
SULT1E1, H4C4, BEND3P2, RP11-578F21.4, IGHA1, CDH16, CCDC92B, OR9A2, EPHA5, NFIB, ARSB, TSPAN7, AC130360.7, MLC1, CFH, IGKV1-6, FZD4, RGS4, TNFSF11, NPPB, DYSF, PCDH10, NELL1, TMBIM7P, IGKV1D-16,
UNC5C, IGHV5-51, OR55B1P, EDIL3, DBX2, SP6, MEGF6, THBD, DMRT2, ADAM3B, GPR79P, FRG2LP, SELP, AHR, CCDC80, CD200, PLXDC2, RP11-415I12.2, ZFHX3, SRGN, CST1, RP11-603B24.2, POLR2CP1, GATA6, H1-8,
CD244, OR4F21, DRD4, MYH13, HMGB1P25, SYNGR4, CST5, ANKRD6, ANXA10, CH17-212P11.4, RELN, HSPA1A, RP1-161N10.1, CNTNAP3, IGKV1-16, IGLV3-10, OGN, THBS4, IGHG4, STUM, AC112229.6, ATP10D, CMAHP, RP11-313I2.10, KCTD16,
ADH1B, COL10A1, KRT8P28, C11orf96, GPC6, SIRPD, HSPA6, PKHD1L1, THEM7P, SNRPGP12, MIX23P3, AL590763.16, OR1D4, MMP7, EGR3, AADAC, LHX8, AC233755.1, MALL, TRIM64, GPR158, ADAMTS3, RP11-13A1.2, SLC10A5P1, SYT7,
TBX20, RP11-430G17.1, SESTD1, CYMP, LMO2, OR2C1, RXFP1, ZC2HC1B, RP3-407E4.3, GLULP5, IGKV1-5, IGHV3-15, MORF4L1P7, TRBV12-2, RP11-366M4.18, GSC, C5orf46, IGKV2D-29, RP11-386B1.1, CTB-47B8.4, RP11-321E2.9, TTC24, IGKV1-33, IGLV6-57, RP11-648L3.1
